# positive regulation of transforming growth factor beta production

Organism: Mus musculus
Source: Gene Ontology annotations
Aspect: biological process
Evidence codes: IDA direct assay; IEA electronic annotation; IMP mutant phenotype; ISO sequence orthology; ISS sequence or structural similarity

Any process that activates or increases the frequency, rate, or extent of production of transforming growth factor-beta.

Genes annotated directly (5):
- Fermt1 (fermitin family member 1): involved in, IMP PMID:24681597
- Myb (Myb proto-oncogene, transcription factor): involved in, ISO; IEA
- Psg22 (pregnancy-specific beta-1-glycoprotein 22): acts upstream of or within, IDA (positively regulates transforming growth factor beta production) PMID:22423048
- Serpinf2 (serine (or cysteine) peptidase inhibitor, clade F, member 2): involved in, IMP PMID:17958745; IEA; ISO
- Xcl1 (chemokine (C motif) ligand 1): involved in, ISS

Genes annotated directly: involved in, ISO (5):
Thbs1 Cd200 Ptgs2 Ifnb1 Cd46

Further genes annotated to more specific terms (11):
Serpinb7, Wnt11, Atp6ap2, Smad3, Creb1, Foxp3, Cx3cl1, Bmpr1a, Lum, Lrrc32, Atf2

Identifier: GO:0071636
Synonyms: positive regulation of TGF-B production; positive regulation of TGF-beta production; positive regulation of TGFB production; positive regulation of TGFbeta production; positive regulation of transforming growth factor-beta production
Parent terms: is a positive regulation of cytokine production; is a regulation of transforming growth factor beta production
Regulates: positively regulates transforming growth factor beta production
Child terms with annotated genes: positive regulation of transforming growth factor beta1 production (6); positive regulation of transforming growth factor beta2 production (3); positive regulation of transforming growth factor beta3 production (2)
